Organism: Homo sapiens
Source: DisGeNET, all sources
Class: Disease or Syndrome

Score 0.3 or more (8):
CCND2, MYH10, THAS, SIN3A, HYDIN, IFT122, CCDC88C, CRPPA

Score 0.1 to 0.3 (19):
- L1CAM (L1 cell adhesion molecule)
- FANCB (FA complementation group B)
- FGFR1 (fibroblast growth factor receptor 1)
- FGFR2 (fibroblast growth factor receptor 2)
- MTOR (mechanistic target of rapamycin kinase)
- NF1 (neurofibromin 1)
- PPP2R1A (protein phosphatase 2 scaffold subunit Aalpha)
- LAGE3 (L antigen family member 3)
- SEMA3E (semaphorin 3E)
- SLC12A6 (solute carrier family 12 member 6)
- SF3B4 (splicing factor 3b subunit 4)
- WDR4 (WDR4 tRNA N7-guanosine methyltransferase non-catalytic subunit)
- TPRKB (TP53RK binding protein)
- CHD7 (chromodomain helicase DNA binding protein 7)
- OSGEP (O-sialoglycoprotein endopeptidase)
- NUP133 (nucleoporin 133)
- NUP107 (nucleoporin 107)
- WDR73 (WD repeat domain 73)
- TP53RK (TP53 regulating kinase)

Score below 0.1, mostly text-mined (7):
- CSF2 (colony stimulating factor 2)
- LAMC2 (laminin subunit gamma 2)
- TSPAN31 (tetraspanin 31)
- TP73 (tumor protein p73)
- NANS (N-acetylneuraminate synthase)
- ARHGAP24 (Rho GTPase activating protein 24)
- CRB2 (crumbs cell polarity complex component 2)

Disease: Aqueductal Stenosis
UMLS: C2936786
